Gene list: disturbance
Species: Homo sapiens
Database: Harmonizome dataset GeneRIF Biological Term Annotations
Set type: biological term
Association: gene-biological term associations from literature-supported statements describing functions of genes
Measurement: association by literature curation

Genes (77):
ABCB11, ABCC6, ADAM10, ADM, AFG3L2, AGRP, AIPL1, ALDH2, APP, ATXN1, BEST1, CADPS2, CAVIN4, CD22, CD46, CDKN2A, CLCN7, CYP46A1, ELANE, FLG, FLT1, GHRL, GNA12, GOT1, HERC2,
HSPA4, IFNAR1, IGF1, IGFBP2, IL1B, IL6, ITGA11, ITGA2, JARID2, LDHB, LDHC, LDHD, LIAS, LOXL1, MAPT, MLF1, MRGPRX3, MTHFR, NFKB1, NKX2-1, NPPB, NR3C1, NR3C2, OLR1, PANK2,
PF4, PLA2G5, PLAT, PLD1, PON2, PPBP, PSEN1, PTEN, PTGDS, ROBO1, SLC1A2, SLC2A1, SLC6A4, SOD1, SORCS1, SQSTM1, SYN2, TARDBP, TET2, THBD, TIMM8A, TNF, TRPC4, TRPC5, TRPM2,
VCP, XBP1
